Organism: Homo sapiens
Source: MSigDB 2026.2.Hs, GO biological process

Members (20):
- AURKA (aurora kinase A)
- BAX (BCL2 associated X, apoptosis regulator)
- DDX11 (DEAD/H-box helicase 11)
- DNAJB2 (DnaJ heat shock protein family (Hsp40) member B2)
- EFHB (EF-hand domain family member B)
- GOLGA2 (golgin A2)
- GTF2F1 (general transcription factor IIF subunit 1)
- ITGB1BP1 (integrin subunit beta 1 binding protein 1)
- MAPK8 (mitogen-activated protein kinase 8)
- MITD1 (microtubule interacting and trafficking domain containing 1)
- NES (nestin)
- PSME3IP1 (proteasome activator subunit 3 interacting protein 1)
- PTPRF (protein tyrosine phosphatase receptor type F)
- RACK1 (receptor for activated C kinase 1)
- ROCK1 (Rho associated coiled-coil containing protein kinase 1)
- SLPI (secretory leukocyte peptidase inhibitor)
- STYX (serine/threonine/tyrosine interacting protein)
- SYMPK (symplekin scaffold protein)
- TMC8 (transmembrane channel like 8)
- XIRP1 (xin actin binding repeat containing 1)

Set: GOBP_NEGATIVE_REGULATION_OF_PROTEIN_BINDING
negative regulation of protein binding
Exact source: GO:0032091
